# Naive B cell, Peripheral blood, Head and neck squamous cell carcinoma

Organism: Homo sapiens
Source: CellMarker 2.0
Tissue: Peripheral blood
Condition: Head and neck squamous cell carcinoma

Marker genes (1):
- IGHD (immunoglobulin heavy constant delta): experiment (PMID 35392082)

Cell Ontology: CL:0000788
Papers: Human B Cells Mediate Innate Anti-Cancer Cytotoxicity Through Concurrent Engagement of Multiple TNF Superfamily Ligands. Frontiers in immunology 2022 (PMID 35392082)
